Organism: Homo sapiens
Source: Enrichr library COVID-19 Related Gene Sets 2021
Set type: gene sets from coronavirus studies: infection signatures, host interactors and screen hits
Resource: https://maayanlab.cloud/covid19/

Genes (196):
NEK9, OSBPL11, VIM, NCOR2, NCAPD2, JPT2, FNDC3B, UCK2, ZYX, YAP1, DBN1, SRRT, ABCC5, SYNPO, AHNAK, JMJD1C, NPDC1, BAG4, WIZ, PRKAR2B, RECQL4, EHMT2, DOCK5, TAGLN2, MKI67,
DBNL, SGTA, PLEKHA5, AKR7L, DENND4C, NEDD4L, THRAP3, CHAMP1, ZFP36L1, FLNC, NOLC1, HCFC1, BMPR2, WDR91, ANKLE2, JCAD, MACF1, RBM17, AHSG, CEP170, DCAF1, RHBDF2, MGA, STMN1, TMEM131,
AKAP11, ITPRID2, SPP1, BCLAF1, TBC1D9B, SGTB, LNPK, NKTR, HS1BP3, LARP1, PCM1, SRRM1, ATL3, NUP153, TMPO, FRMD4A, CNOT2, DEPDC5, UCKL1, RSRC2, NCOA1, CDKN1A, SOBP, NUP35, AEBP2,
ARHGEF12, DOCK7, ANAPC1, AKAP12, SEC16A, SLAIN2, LRCH3, APC, ATXN2L, PIH1D1, SON, TBC1D4, DCP1B, LUZP1, RGS10, REPS1, CLASP2, MVB12B, CTNND1, HDGFL2, CHAF1B, EPS8, KATNA1, CDCA7, CRYBG1,
CIT, CAMSAP1, LMNA, IREB2, SUB1, OPTN, PUM1, PKP4, RANBP2, NPM1, RSL1D1, HERC1, EIF4ENIF1, ANLN, PSIP1, ZEB1, KLC4, ANKRD39, RIF1, SLCO4A1, ZBTB21, STK11IP, ARID1B, RELCH, HAUS6,
CCDC86, BUB1, ZC3HAV1, STRIP1, BAZ1A, PRRT3, TRAFD1, PHRF1, BRD1, PI4KA, AFDN, MAPRE3, ID2, GSK3B, CLIP2, SHROOM2, SYNC, CLASP1, AAK1, CDC23, TCOF1, LARP4, LARP4B, PBK, MTUS1,
PHLDB1, SLC20A1, ULK1, CBX8, MAP7D1, TOP2A, MYCBP2, NUP98, SMTN, NUCKS1, HJURP, TNS1, TPX2, PFKFB2, MEF2A, PMS2, SQSTM1, ELAVL1, PHF3, MAP1B, ZFAND3, ACIN1, EP400, PLEKHG3, SMAP2,
RPS3, TNFAIP3, JUNB, NAP1L4, NCOR1, AUTS2, PRR5, SRRM2, YEATS2, EPB41L2, SRSF6, PDZD8, MAP3K7, MTDH, PPFIA3, MIA3, BAG3, EMD, TNS3, SNAP23, KLC2

Gene set: 197 proteins down-regualated at 4h in SARS-CoV-2 infected cells from Bouhaddou et al. 2020
